# hsa-miR-4301

Organism: Homo sapiens
Source: DIANA-TarBase v9

Targets supported by PAR-CLIP (19):
C8orf76, CAD, CAPRIN1, G6PD, GOLGA3, KCTD13, KDM6B, LRP12, MED16, NCKAP1, PDCD4, PSMA4, QTRT2, RNPEP, RUFY1, SYPL1, THOC2, XPO1, ZFP36L1
